Organism: Mus musculus
Source: miRecords validated targets

Validated targets (1):
- Hspb6 (heat shock protein family B (small) member 6): PMID 19380620

microRNA: mmu-miR-320
